Transcription factor: SAP30 (Sin3A associated protein 30) (part 1 of 4)
Species: Homo sapiens
Database: TFLink, small- and large-scale evidence

Targets (12478):
A1BG, AAAS, AACS, AADAT, AAGAB, AAK1, AAMDC, AAMP, AANAT, AAR2, AARS1, AARS2, AARSD1, AASDH, AASDHPPT, AASS, AATF, ABAT, ABCA1, ABCA2, ABCA3, ABCA4, ABCA5, ABCA6, ABCA7,
ABCB1, ABCB10, ABCB6, ABCB7, ABCB8, ABCB9, ABCC1, ABCC10, ABCC4, ABCC5, ABCC9, ABCD1, ABCD2, ABCD3, ABCE1, ABCF1, ABCF2, ABCF3, ABCG1, ABCG2, ABCG4, ABHD1, ABHD10, ABHD11, ABHD12,
ABHD13, ABHD14A, ABHD14A-ACY1, ABHD14B, ABHD15, ABHD16A, ABHD17B, ABHD17C, ABHD18, ABHD2, ABHD3, ABHD4, ABHD5, ABHD6, ABHD8, ABI1, ABI2, ABITRAM, ABL1, ABL2, ABLIM1, ABLIM2, ABR, ABRACL, ABRAXAS2,
ABT1, ABTB1, ABTB2, ABTB3, ACAA1, ACAA2, ACACA, ACACB, ACAD10, ACAD11, ACAD8, ACAD9, ACADM, ACADSB, ACADVL, ACAN, ACAP1, ACAP3, ACAT1, ACAT2, ACBD3, ACBD4, ACBD5, ACBD6, ACBD7,
ACCS, ACD, ACE, ACER2, ACER3, ACHE, ACIN1, ACKR2, ACLY, ACO1, ACO2, ACOT12, ACOT13, ACOT7, ACOT8, ACOX1, ACOX3, ACP1, ACP2, ACP5, ACP6, ACP7, ACRBP, ACSF2, ACSF3,
ACSL1, ACSL3, ACSL4, ACSL6, ACSM1, ACSM2B, ACSM3, ACSS2, ACSS3, ACTA2, ACTB, ACTG1, ACTL6A, ACTL6B, ACTMAP, ACTN1, ACTN2, ACTN3, ACTN4, ACTR10, ACTR1A, ACTR1B, ACTR2, ACTR3, ACTR3B,
ACTR3C, ACTR5, ACTR6, ACTR8, ACTRT3, ACVR1, ACVR1B, ACVR1C, ACVR2A, ACVR2B, ACVRL1, ACY1, ACY3, ACYP1, ACYP2, ADA, ADA2, ADAM10, ADAM11, ADAM12, ADAM15, ADAM17, ADAM23, ADAM29, ADAM8,
ADAM9, ADAMTS1, ADAMTS10, ADAMTS12, ADAMTS14, ADAMTS15, ADAMTS17, ADAMTS18, ADAMTS19, ADAMTS20, ADAMTS3, ADAMTS4, ADAMTS5, ADAMTS6, ADAMTS9, ADAMTSL1, ADAMTSL4, ADAMTSL5, ADAP1, ADAP2, ADAR, ADARB1, ADAT1, ADAT2, ADAT3,
ADCK1, ADCK2, ADCK5, ADCY10, ADCY2, ADCY3, ADCY4, ADCY5, ADCY6, ADCY7, ADCY8, ADCY9, ADCYAP1, ADD1, ADD2, ADD3, ADGB, ADGRA3, ADGRB2, ADGRB3, ADGRE2, ADGRE3, ADGRE5, ADGRF3, ADGRG1,
ADGRL1, ADGRL3, ADGRV1, ADH5, ADH6, ADHFE1, ADI1, ADIPOR1, ADIPOR2, ADIRF, ADISSP, ADK, ADM, ADM5, ADNP, ADO, ADORA2A, ADPGK, ADPRM, ADPRS, ADRA1A, ADRA1B, ADRA2A, ADRA2B, ADRB1,
ADRM1, ADSL, ADSS1, AEBP2, AEN, AFAP1L1, AFAP1L2, AFDN, AFF1, AFF3, AFF4, AFG1L, AFG2A, AFG2B, AFG3L2, AFMID, AFTPH, AGAP1, AGAP3, AGBL1, AGBL2, AGBL4, AGBL5, AGFG1, AGFG2,
AGGF1, AGK, AGL, AGMAT, AGO1, AGO2, AGO3, AGO4, AGPAT1, AGPAT3, AGPAT4, AGPAT5, AGPS, AGRN, AGT, AGTPBP1, AGTRAP, AHCTF1, AHCY, AHCYL1, AHCYL2, AHDC1, AHI1, AHNAK, AHRR,
AHSA1, AHSA2P, AIDA, AIF1, AIF1L, AIFM1, AIG1, AIM2, AIMP1, AIMP2, AIP, AIRIM, AJAP1, AJUBA, AK1, AK2, AK3, AK4, AK5, AK6, AK7, AK8, AK9, AKAP1, AKAP10,
AKAP11, AKAP12, AKAP19, AKAP3, AKAP6, AKAP8, AKAP8L, AKAP9, AKIP1, AKIRIN1, AKIRIN2, AKNA, AKR1A1, AKR1B15, AKR1C1, AKR1D1, AKR7A2, AKT1, AKT1S1, AKT2, AKT3, AKTIP, ALAD, ALCAM, ALDH16A1,
ALDH18A1, ALDH1A1, ALDH1A2, ALDH1B1, ALDH1L1, ALDH1L2, ALDH2, ALDH3A2, ALDH4A1, ALDH5A1, ALDH6A1, ALDH7A1, ALDOA, ALDOC, ALG1, ALG10, ALG11, ALG12, ALG13, ALG14, ALG2, ALG3, ALG5, ALG8, ALG9,
ALKAL2, ALKBH1, ALKBH2, ALKBH4, ALKBH5, ALKBH6, ALKBH7, ALKBH8, ALMS1, ALOX12B, ALOX15B, ALOX5, ALOXE3, ALPK1, ALPL, ALS2, ALX1, ALX4, ALYREF, AMACR, AMBRA1, AMD1, AMDHD1, AMDHD2, AMER1,
AMER3, AMFR, AMIGO1, AMIGO2, AMIGO3, AMMECR1, AMMECR1L, AMN, AMN1, AMOT, AMOTL1, AMOTL2, AMPD2, AMPD3, AMT, AMZ2, ANAPC1, ANAPC10, ANAPC11, ANAPC13, ANAPC15, ANAPC16, ANAPC2, ANAPC4, ANAPC5,
ANAPC7, ANG, ANGEL1, ANGEL2, ANGPTL4, ANGPTL6, ANK2, ANK3, ANKDD1A, ANKFY1, ANKH, ANKHD1, ANKHD1-EIF4EBP3, ANKIB1, ANKLE2, ANKMY1, ANKMY2, ANKRA2, ANKRD1, ANKRD10, ANKRD11, ANKRD12, ANKRD13A, ANKRD13B, ANKRD13C,
ANKRD13C-DT, ANKRD13D, ANKRD16, ANKRD17, ANKRD23, ANKRD24, ANKRD26, ANKRD27, ANKRD28, ANKRD31, ANKRD34A, ANKRD35, ANKRD36, ANKRD37, ANKRD39, ANKRD40, ANKRD42, ANKRD44, ANKRD45, ANKRD49, ANKRD50, ANKRD52, ANKRD53, ANKRD54, ANKRD6,
ANKRD60, ANKRD63, ANKRD9, ANKS1A, ANKS1B, ANKS3, ANKS6, ANKUB1, ANKZF1, ANLN, ANO1, ANO10, ANO3, ANO4, ANO5, ANO6, ANO8, ANO9, ANOS1, ANP32A, ANP32B, ANP32E, ANTKMT, ANTXR2, ANTXRL,
ANXA11, ANXA2, ANXA2R, ANXA4, ANXA5, ANXA6, ANXA7, ANXA9, AOPEP, AOX1, AP1AR, AP1B1, AP1G1, AP1G2, AP1M1, AP1M2, AP1S1, AP1S2, AP1S3, AP2A1, AP2A2, AP2B1, AP2M1, AP2S1, AP3B1,
AP3B2, AP3D1, AP3M1, AP3M2, AP3S1, AP3S2, AP4B1, AP4E1, AP4M1, AP4S1, AP5B1, AP5M1, AP5S1, AP5Z1, APAF1, APBA1, APBA2, APBA3, APBB3, APC, APC2, APCDD1, APCDD1L, APEH, APELA,
APEX1, APH1A, APH1B, API5, APIP, APLF, APLN, APLP1, APLP2, APOA4, APOA5, APOBEC3B, APOBEC3D, APOC1, APOE, APOL1, APOL2, APOL3, APOL6, APOLD1, APOM, APOO, APOOL, APP, APPBP2,
APPL2, APRT, APTX, AQP1, AQP10, AQP11, AQP3, AQP5, AQP6, AQR, AR, ARAP1, ARAP2, ARAP3, ARB2A, ARC, ARCN1, AREG, AREL1, ARF1, ARF3, ARF4, ARF5, ARF6, ARFGAP1,
ARFGAP2, ARFGAP3, ARFGEF1, ARFGEF2, ARFGEF3, ARFIP1, ARFIP2, ARFRP1, ARG2, ARGLU1, ARHGAP1, ARHGAP10, ARHGAP11B, ARHGAP12, ARHGAP17, ARHGAP18, ARHGAP19, ARHGAP21, ARHGAP22, ARHGAP24, ARHGAP26, ARHGAP27, ARHGAP28, ARHGAP31, ARHGAP32,
ARHGAP33, ARHGAP39, ARHGAP4, ARHGAP40, ARHGAP42, ARHGAP44, ARHGAP45, ARHGAP5, ARHGAP6, ARHGAP9, ARHGDIA, ARHGEF1, ARHGEF10, ARHGEF10L, ARHGEF11, ARHGEF12, ARHGEF16, ARHGEF17, ARHGEF18, ARHGEF19, ARHGEF2, ARHGEF25, ARHGEF26, ARHGEF3, ARHGEF37,
ARHGEF39, ARHGEF4, ARHGEF40, ARHGEF6, ARHGEF7, ARHGEF9, ARID1A, ARID1B, ARID2, ARID3A, ARID3B, ARID4A, ARID4B, ARID5A, ARID5B, ARIH1, ARIH2, ARIH2OS, ARK2C, ARK2N, ARL1, ARL10, ARL11, ARL13B, ARL14EP,
ARL15, ARL16, ARL2, ARL2-SNX15, ARL3, ARL4A, ARL4C, ARL5A, ARL5B, ARL5C, ARL6, ARL6IP1, ARL6IP4, ARL6IP5, ARL6IP6, ARL8A, ARL8B, ARL9, ARLN, ARMC1, ARMC10, ARMC2, ARMC3, ARMC5, ARMC6,
ARMC7, ARMC8, ARMC9, ARMCX1, ARMCX2, ARMCX3, ARMCX5, ARMCX6, ARMH1, ARMH2, ARMH4, ARPC1A, ARPC1B, ARPC2, ARPC3, ARPC4, ARPC4-TTLL3, ARPC5, ARPC5L, ARPP19, ARPP21, ARRB1, ARRB2, ARRDC2, ARRDC3,
ARRDC4, ARSA, ARSB, ARSG, ARSJ, ARSK, ART5, ARV1, ARVCF, ARX, AS3MT, ASAH1, ASAH2, ASAP2, ASAP3, ASB1, ASB13, ASB16, ASB3, ASB6, ASB7, ASB8, ASCC1, ASCC2, ASCC3,
ASF1A, ASF1B, ASGR1, ASH1L, ASH2L, ASIC1, ASIC2, ASIC3, ASIC4, ASL, ASMTL, ASNS, ASPHD1, ASPHD2, ASPM, ASPSCR1, ASS1, ASTE1, ASTN1, ASTN2, ASXL1, ASXL3, ATAD1, ATAD2, ATAD2B,
ATAD3A, ATAD3B, ATAD5, ATAT1, ATE1, ATF1, ATF2, ATF3, ATF4, ATF5, ATF6, ATF6B, ATF7, ATF7-NPFF, ATF7IP2, ATG10, ATG101, ATG12, ATG13, ATG14, ATG16L1, ATG16L2, ATG2A, ATG2B, ATG3,
ATG4A, ATG4B, ATG4C, ATG4D, ATG5, ATG7, ATG9A, ATG9B, ATIC, ATL1, ATL2, ATL3, ATM, ATMIN, ATN1, ATOH1, ATOH7, ATOH8, ATOSA, ATOSB, ATOX1, ATP10D, ATP11A, ATP11B, ATP11C,
ATP13A1, ATP13A2, ATP13A4, ATP1A1, ATP1A2, ATP1A3, ATP1B1, ATP1B2, ATP1B3, ATP23, ATP2A1, ATP2A2, ATP2A3, ATP2B1, ATP2B2, ATP2B4, ATP2C1, ATP2C2, ATP5F1A, ATP5F1B, ATP5F1C, ATP5F1D, ATP5F1E, ATP5IF1, ATP5MC1,
ATP5MC2, ATP5ME, ATP5MG, ATP5MK, ATP5PB, ATP5PD, ATP5PF, ATP5PO, ATP6AP1, ATP6AP1L, ATP6AP2, ATP6V0A1, ATP6V0A2, ATP6V0B, ATP6V0C, ATP6V0D1, ATP6V0E1, ATP6V0E2, ATP6V1A, ATP6V1B1, ATP6V1B2, ATP6V1C1, ATP6V1D, ATP6V1E1, ATP6V1E2,
ATP6V1G1, ATP6V1G2, ATP6V1G2-DDX39B, ATP6V1H, ATP7B, ATP8A1, ATP8A2, ATP8B2, ATP8B3, ATP8B4, ATP9A, ATP9B, ATPAF1, ATPAF2, ATPSCKMT, ATR, ATRAID, ATRIP, ATRN, ATRNL1, ATXN1, ATXN10, ATXN1L, ATXN2, ATXN2L,
ATXN7, ATXN7L1, ATXN7L2, ATXN7L3, ATXN7L3B, AUH, AUNIP, AUP1, AURKA, AURKAIP1, AURKB, AURKC, AUTS2, AVIL, AVL9, AVPI1, AVPR1A, AXDND1, AXIN1, AXIN2, AXL, AZGP1, AZI2, AZIN1, AZIN2,
B2M, B3GALNT2, B3GALT4, B3GALT6, B3GAT1, B3GAT3, B3GNT3, B3GNT4, B3GNT5, B3GNT7, B3GNT8, B3GNT9, B4GALNT4, B4GALT1, B4GALT2, B4GALT3, B4GALT4, B4GALT5, B4GALT7, B4GAT1, B9D1, B9D2, BABAM1, BABAM2, BACE1,
BACH1, BACH2, BAD, BAG1, BAG3, BAG4, BAG5, BAG6, BAHCC1, BAHD1, BAIAP2, BAIAP2L1, BAIAP3, BAK1, BANF1, BANP, BAP1, BAP18, BARD1, BARHL1, BARX1, BARX2, BASP1, BATF2, BATF3,
BAX, BAZ1A, BAZ1B, BAZ2A, BAZ2B, BBC3, BBIP1, BBLN, BBOF1, BBS1, BBS10, BBS12, BBS2, BBS4, BBS5, BBS7, BBS9, BBX, BCAM, BCAP29, BCAP31, BCAR1, BCAR3, BCAS1, BCAS2,
BCAS3, BCAS4, BCAT1, BCAT2, BCCIP, BCDIN3D, BCKDHA, BCKDHB, BCKDK, BCL10, BCL11A, BCL11B, BCL2, BCL2L1, BCL2L11, BCL2L12, BCL2L13, BCL2L15, BCL2L2, BCL3, BCL6, BCL6B, BCL7B, BCL7C, BCL9,
BCL9L, BCLAF1, BCO2, BCOR, BCORL1, BCR, BCS1L, BDKRB2, BDNF, BDP1, BECN1, BEND3, BEND4, BEND5, BEND6, BEND7, BEST1, BET1, BET1L, BEX2, BEX4, BFAR, BFSP1, BHLHE40, BHLHE41,
BICC1, BICD1, BICD2, BICDL1, BICRA, BICRAL, BID, BIK, BIN1, BIN3, BIRC2, BIRC3, BIRC5, BIRC6, BIVM, BIVM-ERCC5, BKGD, BLCAP, BLM, BLMH, BLOC1S1, BLOC1S2, BLOC1S3, BLOC1S5, BLOC1S5-TXNDC5,
BLOC1S6, BLTP1, BLTP2, BLTP3A, BLTP3B, BLVRA, BLVRB, BLZF1, BMAL1, BMAL2, BMERB1, BMF, BMI1, BMP1, BMP2K, BMP3, BMP4, BMP7, BMP8A, BMP8B, BMPER, BMPR1A, BMPR2, BMS1, BNC1,
BNC2, BNIP1, BNIP2, BNIP3L, BOC, BOD1, BOD1L1, BOLA1, BOLA3, BOP1, BORA, BORCS5, BORCS6, BORCS7, BORCS7-ASMT, BORCS8, BPGM, BPHL, BPIFB4, BPNT1, BPNT2, BPTF, BRAF, BRAP, BRAT1,
BRCA1, BRCA2, BRCC3, BRD1, BRD10, BRD2, BRD3, BRD3OS, BRD7, BRD8, BRD9, BRF1, BRF2, BRI3, BRI3BP, BRINP1, BRINP2, BRINP3, BRIP1, BRIX1, BRK1, BRME1, BRMS1, BROX, BRPF1,
BRPF3, BRSK1, BRSK2, BRWD1, BRWD3, BSCL2, BSDC1, BSG, BSN, BST1, BSX, BTAF1, BTBD10, BTBD17, BTBD19, BTBD2, BTBD3, BTBD7, BTBD8, BTBD9, BTC, BTD, BTF3, BTF3L4, BTG1,
BTG4, BTK, BTN2A2, BTNL8, BTNL9, BTRC, BUB1, BUB1B, BUB3, BUD13, BUD23, BUD31, BYSL, BZW1, BZW2, C10orf143, C10orf67, C10orf71, C11orf16, C11orf21, C11orf24, C11orf52, C11orf68, C11orf71, C11orf91,
C11orf97, C11orf98, C12orf42, C12orf43, C12orf60, C12orf76, C14orf119, C14orf39, C15orf40, C15orf61, C16orf46, C16orf86, C16orf89, C16orf95, C17orf100, C17orf113, C17orf58, C17orf67, C17orf75, C18orf21, C18orf32, C18orf54, C19orf12, C19orf25, C19orf33,
C19orf38, C19orf44, C19orf47, C19orf48P, C19orf53, C19orf73, C19orf81, C1GALT1, C1orf105, C1orf122, C1orf141, C1orf159, C1orf167, C1orf174, C1orf198, C1orf21, C1orf216, C1orf226, C1orf232, C1orf35, C1orf50, C1orf52, C1orf53, C1orf54, C1orf56,
C1orf74, C1orf87, C1orf94, C1QBP, C1QL1, C1QL4, C1QTNF2, C1QTNF4, C1QTNF6, C1RL, C2, C20orf144, C20orf203, C20orf96, C21orf58, C21orf91, C22orf15, C22orf23, C22orf39, C22orf46P, C2CD2, C2CD2L, C2CD3, C2CD4A, C2CD4C,
C2CD5, C2orf15, C2orf42, C2orf68, C2orf69, C2orf76, C2orf81, C2orf92, C3AR1, C3orf38, C3orf52, C3orf70, C3orf80, C3orf86P, C4orf33, C4orf36, C4orf46, C5, C5AR1, C5orf15, C5orf22, C5orf24, C5orf34, C5orf47, C5orf58,
C6orf118, C6orf120, C6orf132, C6orf136, C6orf141, C6orf47, C6orf52, C6orf58, C6orf62, C7orf25, C7orf57, C8G, C8orf33, C8orf34, C8orf44, C8orf48, C8orf58, C8orf76, C8orf82, C8orf88, C9, C9orf40, C9orf43, C9orf72, C9orf78,
C9orf85, CA11, CA12, CA13, CA14, CA2, CA5B, CA6, CA8, CA9, CAAP1, CAB39, CAB39L, CABIN1, CABLES1, CABLES2, CABP1, CABYR, CACFD1, CACHD1, CACNA1D, CACNA1F, CACNA1G, CACNA2D1, CACNA2D2,
CACNA2D3, CACNA2D4, CACNB1, CACNB2, CACNB3, CACNB4, CACNG4, CACNG7, CACNG8, CACTIN, CACUL1, CACYBP, CAD, CADM1, CADM2, CADM3, CADM4, CADPS, CADPS2, CAGE1, CALB1, CALCOCO1, CALCOCO2, CALCR, CALD1,
CALHM5, CALM1, CALM2, CALM3, CALML4, CALR, CALR3, CALU, CAMK1, CAMK1D, CAMK2D, CAMK2G, CAMK2N1, CAMK2N2, CAMK4, CAMKK2, CAMKMT, CAMLG, CAMSAP1, CAMSAP2, CAMTA1, CAMTA2, CAND1, CAND2, CANT1,
CANX, CAP1, CAP2, CAPN1, CAPN10, CAPN12, CAPN13, CAPN15, CAPN2, CAPN5, CAPN7, CAPNS1, CAPNS2, CAPRIN1, CAPRIN2, CAPS2, CAPSL, CAPZA1, CAPZA2, CAPZB, CARD10, CARD14, CARD19, CARD6, CARD8,
CARD9, CARF, CARHSP1, CARINH, CARMIL1, CARMIL3, CARNMT1, CARS1, CARS2, CARTPT, CASC3, CASK, CASKIN2, CASP10, CASP2, CASP3, CASP6, CASP7, CASP8, CASP9, CAST, CASTOR1, CASTOR3P, CASZ1, CAT,
CATIP, CATSPER4, CATSPERD, CATSPERG, CAV1, CAV2, CAVIN3, CBARP, CBFA2T2, CBFA2T3, CBFB, CBL, CBLB, CBLL1, CBLN1, CBLN3, CBR4, CBX1, CBX2, CBX3, CBX4, CBX5, CBX6, CBX7, CBY1,
CC2D1B, CC2D2B, CCAR1, CCAR2, CCDC102A, CCDC102B, CCDC106, CCDC107, CCDC112, CCDC116, CCDC117, CCDC12, CCDC120, CCDC121, CCDC124, CCDC125, CCDC126, CCDC127, CCDC13, CCDC134, CCDC136, CCDC137, CCDC138, CCDC14, CCDC141,
CCDC142, CCDC144NL, CCDC146, CCDC148, CCDC15, CCDC150, CCDC152, CCDC157, CCDC159, CCDC163, CCDC167, CCDC169, CCDC171, CCDC174, CCDC18, CCDC180, CCDC181, CCDC183, CCDC184, CCDC186, CCDC187, CCDC191, CCDC192, CCDC22, CCDC24,
CCDC25, CCDC27, CCDC28A, CCDC28A-AS1, CCDC28B, CCDC3, CCDC30, CCDC32, CCDC33, CCDC34, CCDC38, CCDC39, CCDC40, CCDC42, CCDC43, CCDC47, CCDC51, CCDC57, CCDC59, CCDC6, CCDC60, CCDC61, CCDC62, CCDC66, CCDC68,
CCDC7, CCDC71, CCDC74A, CCDC77, CCDC78, CCDC8, CCDC81, CCDC82, CCDC83, CCDC85A, CCDC85B, CCDC85C, CCDC86, CCDC87, CCDC88A, CCDC88B, CCDC88C, CCDC9, CCDC90B, CCDC91, CCDC92, CCDC93, CCDC97, CCDC9B, CCHCR1,
CCKBR, CCL2, CCL22, CCL25, CCL27, CCM2, CCM2L, CCN1, CCN2, CCN3, CCNA1, CCNA2, CCNB1, CCNB1IP1, CCNB2, CCNC, CCND1, CCND2, CCND3, CCNDBP1, CCNE1, CCNE2, CCNF, CCNG1, CCNG2,
CCNI, CCNJ, CCNK, CCNL1, CCNL2, CCNO, CCNQ, CCNT1, CCNT2, CCNY, CCNYL1, CCP110, CCPG1, CCR10, CCR3, CCR6, CCRL2, CCS, CCSAP, CCSER1, CCSER2, CCT2, CCT3, CCT4, CCT5,
CCT6A, CCT6B, CCT7, CCT8, CCZ1B, CD109, CD151, CD164, CD164L2, CD19, CD209, CD24, CD244, CD276, CD2AP, CD2BP2, CD300LB, CD300LD, CD320, CD33, CD37, CD4, CD40, CD44, CD46,
CD47, CD5, CD53, CD55, CD58, CD59, CD63, CD68, CD70, CD72, CD79B, CD81, CD82, CD83, CD8A, CD9, CD99L2, CDADC1, CDAN1, CDC123, CDC14A, CDC14B, CDC16, CDC20, CDC20B,
CDC23, CDC25A, CDC25B, CDC25C, CDC26, CDC27, CDC34, CDC37, CDC37L1, CDC40, CDC42, CDC42BPA, CDC42BPB, CDC42BPG, CDC42EP1, CDC42EP2, CDC42EP3, CDC42EP4, CDC42SE1, CDC42SE2, CDC45, CDC50A, CDC5L, CDC6, CDC7,
CDC73, CDCA2, CDCA3, CDCA4, CDCA5, CDCA7, CDCA7L, CDCA8, CDCP1, CDH12, CDH15, CDH19, CDH20, CDH23, CDH24, CDH26, CDH3, CDH4, CDH7, CDH9, CDHR2, CDHR3, CDHR4, CDIN1, CDIP1,
CDIPT, CDK1, CDK10, CDK11A, CDK11B, CDK12, CDK13, CDK14, CDK15, CDK16, CDK17, CDK18, CDK19, CDK2, CDK20, CDK2AP1, CDK2AP2, CDK4, CDK5, CDK5R1, CDK5R2, CDK5RAP1, CDK5RAP2, CDK5RAP3, CDK6,
CDK7, CDK8, CDK9, CDKAL1, CDKL1, CDKL2, CDKL3, CDKL5, CDKN1B, CDKN1C, CDKN2A, CDKN2AIP, CDKN2B, CDKN2C, CDKN2D, CDNF, CDO1, CDPF1, CDR2, CDR2L, CDS1, CDT1, CDV3, CDYL, CEACAM21,
CEBPA, CEBPG, CEBPZ, CELF1, CELF2, CELF3, CELF4, CELF5, CELF6, CELSR1, CELSR2, CELSR3, CEMIP, CEMIP2, CEMP1, CENATAC, CENPA, CENPBD1P, CENPC, CENPE, CENPF, CENPH, CENPI, CENPK, CENPL,
CENPM, CENPN, CENPO, CENPP, CENPQ, CENPS, CENPS-CORT, CENPT, CENPU, CENPW, CENPX, CEP104, CEP112, CEP120, CEP126, CEP128, CEP131, CEP135, CEP15, CEP152, CEP162, CEP164, CEP170, CEP170B, CEP19,
CEP192, CEP20, CEP250, CEP290, CEP295, CEP295NL, CEP350, CEP43, CEP44, CEP55, CEP57, CEP57L1, CEP63, CEP68, CEP70, CEP72, CEP76, CEP83, CEP85, CEP85L, CEP89, CEP95, CEP97, CEPT1, CER1,
CERK, CERKL, CERS2, CERS5, CERS6, CERT1, CES2, CES3, CETN1, CETN2, CETN3, CFAP107, CFAP119, CFAP144, CFAP157, CFAP161, CFAP184, CFAP20, CFAP206, CFAP20DC, CFAP210, CFAP221, CFAP251, CFAP263, CFAP276,
CFAP298, CFAP298-TCP10L, CFAP299, CFAP36, CFAP410, CFAP418, CFAP43, CFAP44, CFAP45, CFAP47, CFAP52, CFAP53, CFAP54, CFAP57, CFAP58, CFAP61, CFAP65, CFAP68, CFAP69, CFAP70, CFAP73, CFAP74, CFAP77, CFAP90, CFAP91,
CFAP95, CFAP96, CFAP97, CFAP97D1, CFAP99, CFB, CFDP1, CFL1, CFL2, CFLAR, CFTR, CGAS, CGB7, CGGBP1, CGN, CGNL1, CGRRF1, CH25H, CHAC1, CHAC2, CHAF1A, CHAF1B, CHAMP1, CHAT, CHCHD1,
CHCHD10, CHCHD2, CHCHD3, CHCHD4, CHCHD5, CHCHD6, CHCHD7, CHCT1, CHD1, CHD1L, CHD2, CHD4, CHD5, CHD6, CHD7, CHD8, CHD9, CHDH, CHEK1, CHEK2, CHERP, CHFR, CHGB, CHI3L2, CHIC2,
CHID1, CHKA, CHKB, CHKB-CPT1B, CHL1, CHLSN, CHM, CHML, CHMP1A, CHMP1B, CHMP2A, CHMP2B, CHMP3, CHMP4A, CHMP4B, CHMP4C, CHMP5, CHMP6, CHMP7, CHN1, CHN2, CHORDC1, CHP1, CHPF, CHPF2,
CHPT1, CHRAC1, CHRD, CHRDL1, CHRM3, CHRNA1, CHRNA4, CHRNA5, CHRNB1, CHRNB2, CHRNB4, CHRNE, CHRNG, CHST10, CHST11, CHST12, CHST14, CHST15, CHST2, CHST3, CHST4, CHST6, CHST8, CHSY1, CHTF18,
CHTF8, CHTOP, CHUK, CHURC1, CHURC1-FNTB, CIAO1, CIAO2A, CIAO2B, CIAPIN1, CIART, CIB1, CIB2, CIBAR1, CIC, CIDEA, CILK1, CIMAP3, CIMIP1, CIMIP5, CIMIP6, CINP, CIP2A, CIPC, CIRBP, CIRSR,
CISD1, CISD2, CISD3, CISH, CIT, CITED1, CITED2, CIZ1, CKAP2, CKAP2L, CKAP4, CKAP5, CKB, CKLF, CKLF-CMTM1, CKS1B, CKS2, CLASP1, CLASP2, CLASRP, CLBA1, CLCC1, CLCF1, CLCN2, CLCN3,
CLCN4, CLCN5, CLCN6, CLCN7, CLCNKB, CLDN12, CLDN16, CLDN23, CLDN3, CLDN4, CLDN6, CLDN7, CLDN9, CLDND2, CLEC16A, CLEC4D, CLEC4M, CLGN, CLHC1, CLIC1, CLIC2, CLIC3, CLIC4, CLINT1, CLIP1,
CLIP2, CLIP3, CLK1, CLK2, CLK3, CLMN, CLMP, CLN3, CLN5, CLN6, CLN8, CLNK, CLNS1A, CLOCK, CLP1, CLPB, CLPP, CLPTM1, CLPTM1L, CLPX, CLSPN, CLSTN1, CLSTN3, CLTA, CLTB,
CLTC, CLTCL1, CLU, CLUH, CLUL1, CLVS2, CLXN, CLYBL, CMBL, CMC1, CMC2, CMC4, CMIP, CMKLR2, CMPK1, CMPK2, CMSS1, CMTM3, CMTM4, CMTM8, CMTR1, CMTR2, CNBD2, CNBP, CNDP2,
CNEP1R1, CNGA1, CNGA3, CNGA4, CNIH1, CNIH2, CNIH3, CNIH4, CNKSR1, CNKSR2, CNKSR3, CNMD, CNN1, CNN2, CNN3, CNNM2, CNNM3, CNNM4, CNOT1, CNOT10, CNOT11, CNOT12, CNOT2, CNOT3, CNOT4,
CNOT6L, CNOT7, CNOT8, CNOT9, CNP, CNPPD1, CNPY2, CNPY3, CNPY4, CNRIP1, CNST, CNTD1, CNTFR, CNTN1, CNTN2, CNTN5, CNTNAP1, CNTNAP2, CNTNAP5, CNTRL, CNTROB, COA1, COA3, COA4, COA5,
COA6, COA7, COA8, COASY, COBL, COBLL1, COCH, COG1, COG2, COG3, COG4, COG5, COG6, COG7, COG8, COIL, COL11A1, COL11A2, COL12A1, COL13A1, COL15A1, COL16A1, COL18A1, COL19A1, COL1A1,
COL1A2, COL21A1, COL22A1, COL24A1, COL25A1, COL26A1, COL2A1, COL4A1, COL4A2, COL4A3, COL4A5, COL4A6, COL5A1, COL6A1, COL6A2, COL7A1, COL8A1, COL8A2, COL9A1, COL9A2, COL9A3, COLGALT1, COLGALT2, COMMD1, COMMD10,
COMMD2, COMMD3, COMMD3-BMI1, COMMD4, COMMD6, COMMD7, COMMD8, COMMD9, COMT, COMTD1, COP1, COPA, COPB1, COPB2, COPE, COPG1, COPG2, COPRS, COPS2, COPS3, COPS4, COPS5, COPS6, COPS7A, COPS7B,
COPS8, COPS9, COPZ1, COPZ2, COQ10A, COQ10B, COQ4, COQ5, COQ6, COQ7, COQ8A, COQ8B, COQ9, CORO1A, CORO1B, CORO1C, CORO2A, CORO2B, CORO6, CORO7, CORO7-PAM16, COTL1, COX10, COX11, COX14,
COX15, COX16, COX17, COX18, COX19, COX20, COX4I1, COX5B, COX6A1, COX6B1, COX6C, COX7A1, COX7A2, COX7A2L, COX8A, COXFA4, COXFA4L2, CPA3, CPAMD8, CPAP, CPD, CPEB1, CPEB2, CPEB3, CPEB4,
CPED1, CPLANE1, CPLANE2, CPLX1, CPLX2, CPNE1, CPNE2, CPNE3, CPNE5, CPNE7, CPNE9, CPOX, CPQ, CPS1, CPSF1, CPSF2, CPSF3, CPSF4, CPSF4L, CPSF7, CPT1A, CPT1B, CPT1C, CPT2, CPTP,
CPVL, CPXM1, CR1L, CRABP2, CRACD, CRACR2A, CRACR2B, CRADD, CRAMP1, CRAT, CRB2, CRB3, CRBN, CRCP, CREB1, CREB3, CREB3L1, CREB3L2, CREB3L4, CREBBP, CREBL2, CREBRF, CREBZF, CREG1, CRELD1,
CRELD2, CREM, CRHBP, CRHR1, CRIM1, CRIP1, CRIP2, CRIP3, CRIPAK, CRIPT, CRIPTO, CRISP1, CRISPLD1, CRK, CRKL, CRLS1, CRMP1, CRNKL1, CROT, CRPPA, CRTAP, CRTC2, CRTC3, CRX, CRY1,
CRY2, CRYBA2, CRYBG1, CRYBG2, CRYBG3, CRYGN, CRYL1, CRYZ, CRYZL1, CS, CSAD, CSE1L, CSF1R, CSF3R, CSGALNACT1, CSGALNACT2, CSK, CSKMT, CSMD1, CSMD2, CSN1S1, CSNK1A1, CSNK1D, CSNK1E, CSNK1G1,
CSNK1G2, CSNK2A1, CSNK2A2, CSNK2B, CSPG5, CSPP1, CSRNP1, CSRNP2, CSRNP3, CSRP2, CSTB, CSTF1, CSTF2, CSTF2T, CSTF3, CSTPP1, CT62, CTBP1, CTBP2, CTBS, CTC1, CTCF, CTCFL, CTDNEP1, CTDP1,
CTDSP1, CTDSP2, CTDSPL, CTDSPL2, CTF1, CTH, CTIF, CTNNA1, CTNNA2, CTNNAL1, CTNNB1, CTNNBIP1, CTNNBL1, CTNND1, CTNND2, CTNS, CTPS1, CTPS2, CTR9, CTSA, CTSB, CTSC, CTSD, CTSF, CTSL,
CTSS, CTSV, CTTN, CTTNBP2, CTTNBP2NL, CTU1, CTU2, CTXN1, CTXN2, CUEDC1, CUEDC2, CUL1, CUL2, CUL3, CUL4A, CUL4B, CUL5, CUL9, CUTA, CUTC, CUX1, CWC15, CWC22, CWC25, CWC27,
CWF19L1, CWF19L2, CX3CL1, CXCL16, CXCL2, CXCL3, CXCL6, CXCR2, CXCR4, CXorf38, CXorf58, CXXC1, CXXC4, CXXC5, CYB561, CYB561A3, CYB561D1, CYB561D2, CYB5A, CYB5B, CYB5D1, CYB5D2, CYB5R1, CYB5R2, CYB5R4,
CYB5R5, CYBA, CYBC1, CYBRD1, CYC1, CYCS, CYFIP2, CYGB, CYLD, CYP17A1, CYP1A1, CYP26A1, CYP27C1, CYP2R1, CYP2S1, CYP2U1, CYP39A1, CYP46A1, CYP4B1, CYP4V2, CYP51A1, CYP7B1, CYREN, CYRIB, CYSTM1,
CYTH1, CYTH2, CYTH3, CZIB, DAAM1, DAAM2, DAB1, DAB2, DACH1, DACH2, DACT3, DAD1, DAG1, DAGLB, DALRD3, DAND5, DAP, DAP3, DAPK1, DAPK2, DAPK3, DARS1, DARS2, DAXX, DAZAP1,
DAZAP2, DBF4, DBF4B, DBI, DBN1, DBNDD2, DBNL, DBP, DBR1, DBT, DBX2, DCAF1, DCAF10, DCAF11, DCAF12, DCAF13, DCAF15, DCAF16, DCAF17, DCAF4, DCAF5, DCAF6, DCAF7, DCAF8, DCAKD,
DCBLD1, DCBLD2, DCDC2C, DCHS1, DCHS2, DCK, DCLK1, DCLK3, DCLRE1A, DCLRE1B, DCLRE1C, DCP1A, DCP1B, DCP2, DCPH1, DCPS, DCTD, DCTN1, DCTN3, DCTN4, DCTN5, DCTN6, DCTPP1, DCUN1D2, DCUN1D3,
DCUN1D4, DCUN1D5, DCX, DCXR, DDA1, DDAH1, DDAH2, DDB1, DDB2, DDHD1, DDHD2, DDI2, DDIAS, DDIT3, DDIT4, DDIT4L, DDN, DDOST, DDR1, DDRGK1, DDX10, DDX11, DDX17, DDX18, DDX19A,
DDX19B, DDX20, DDX21, DDX23, DDX24, DDX25, DDX27, DDX28, DDX31, DDX39A, DDX39B, DDX3X, DDX41, DDX42, DDX46, DDX47, DDX49, DDX5, DDX50, DDX51, DDX52, DDX54, DDX55, DDX56, DDX59,
DDX6, DDX60, DDX60L, DEAF1, DECR2, DEDD, DEDD2, DEF6, DEF8, DEGS2, DEK, DELE1, DEMA1, DENND10, DENND11, DENND1A, DENND1B, DENND1C, DENND2B, DENND2C, DENND2D, DENND3, DENND4A, DENND4B, DENND4C,
DENND5A, DENND5B, DENND6A, DENND6B, DENR, DEPDC1, DEPDC1B, DEPDC4, DEPDC5, DEPDC7, DEPP1, DEPTOR, DERA, DERL1, DERL2, DERL3, DERPC, DESI1, DET1, DEUP1, DEXI, DFFA, DFFB, DGAT1, DGCR2,
DGCR6L, DGCR8, DGKA, DGKB, DGKD, DGKE, DGKG, DGKH, DGKI, DGKK, DGKQ, DGKZ, DGLUCY, DGUOK, DHCR24, DHCR7, DHDDS, DHDH, DHFR, DHFR2, DHODH, DHPS, DHRS1, DHRS11, DHRS12,
DHRS13, DHRS3, DHRS4, DHRS7, DHRS7B, DHRS9, DHTKD1, DHX16, DHX29, DHX30, DHX32, DHX33, DHX34, DHX35, DHX36, DHX37, DHX38, DHX40, DHX57, DHX58, DHX8, DHX9, DIABLO, DIAPH1, DIAPH3,
DICER1, DIDO1, DIMT1, DIO1, DIP2A, DIP2C, DIPK1A, DIPK1B, DIPK2A, DIRAS3, DIS3, DIS3L, DIS3L2, DISP1, DISP2, DIXDC1, DKC1, DKK1, DKKL1, DLAT, DLC1, DLD, DLEC1, DLEU1, DLEU7,
DLG1, DLG2, DLG3, DLG4, DLG5, DLGAP1, DLGAP3, DLGAP4, DLGAP5, DLK2, DLL1, DLL3, DLL4, DLST, DLX1, DLX2, DLX4, DLX5, DMAC2, DMAC2L, DMAP1, DMC1, DMGDH, DMKN, DMPK,
DMRT1, DMRTA1, DMTF1, DMTN, DMWD, DMXL1, DMXL2, DNA2, DNAAF1, DNAAF10, DNAAF11, DNAAF19, DNAAF2, DNAAF3, DNAAF4, DNAAF5, DNAAF6, DNAAF8, DNAAF9, DNAH1, DNAH10, DNAH11, DNAH12, DNAH14, DNAH2,
DNAH3, DNAH5, DNAH6, DNAH7, DNAH9, DNAI1, DNAI2, DNAI3, DNAI4, DNAI7, DNAJA1, DNAJA2, DNAJA3, DNAJB1, DNAJB11, DNAJB12, DNAJB13, DNAJB14, DNAJB2, DNAJB4, DNAJB5, DNAJB6, DNAJB9, DNAJC1, DNAJC10,
DNAJC11, DNAJC13, DNAJC14, DNAJC16, DNAJC17, DNAJC19, DNAJC2, DNAJC21, DNAJC22, DNAJC24, DNAJC25, DNAJC25-GNG10, DNAJC27, DNAJC28, DNAJC3, DNAJC30, DNAJC4, DNAJC5, DNAJC6, DNAJC7, DNAJC8, DNAJC9, DNAL1, DNAL4, DNALI1,
DNASE1, DNASE1L1, DNASE2, DNASE2B, DNER, DNHD1, DNLZ, DNM1, DNM1L, DNM2, DNM3, DNMT1, DNMT3A, DNMT3B, DNPEP, DNPH1, DNTTIP1, DNTTIP2, DOC2A, DOCK1, DOCK11, DOCK2, DOCK3, DOCK4, DOCK5,
DOCK7, DOCK9, DOHH, DOK1, DOK4, DOK6, DOLK, DOLPP1, DONSON, DOP1A, DORIP1, DOT1L, DPAGT1, DPCD, DPEP1, DPF1, DPF3, DPH1, DPH2, DPH3, DPH5, DPH6, DPH7, DPM1, DPM3,
DPP3, DPP4, DPP7, DPP8, DPP9, DPPA4, DPY19L3, DPY19L4, DPY30, DPYD, DPYSL2, DPYSL3, DPYSL5, DR1, DRAM1, DRAM2, DRAP1, DRAXIN, DRC1, DRC10, DRC2, DRC3, DRC4, DRC7, DRC8,
DRC9, DRD1, DRD2, DRD3, DRG1, DRG2, DRGX, DROSHA, DSC2, DSCAM, DSCAML1, DSCC1, DSCR8, DSE, DSEL, DSN1, DSP, DST, DSTN, DSTYK, DTD1, DTL, DTNA, DTNBP1, DTWD1,
DTWD2, DTX1, DTX3, DTX4, DTYMK, DUS1L, DUS2, DUS3L, DUS4L, DUSP1, DUSP10, DUSP11, DUSP12, DUSP14, DUSP15, DUSP16, DUSP18, DUSP19, DUSP2, DUSP22, DUSP23, DUSP26, DUSP28, DUSP29, DUSP3,
DUSP4, DUSP5, DUSP6, DUSP7, DUSP9, DUT, DVL1, DVL2, DVL3, DXO, DYDC1, DYDC2, DYM, DYNC1H1, DYNC1I2, DYNC1LI1, DYNC2H1, DYNC2I1, DYNC2I2, DYNC2LI1, DYNLL1, DYNLL2, DYNLRB1, DYNLRB2, DYNLT1,
DYNLT2, DYNLT2B, DYNLT3, DYNLT4, DYRK1A, DYRK1B, DYRK2, DYRK3, DYRK4, DZANK1, DZIP1, DZIP3, E2F1, E2F2, E2F3, E2F4, E2F5, E2F7, E2F8, E4F1, EAF1, EAF2, EAPP, EARS2, EBAG9,
EBF1, EBF2, EBF4, EBI3, EBNA1BP2, EBPL, ECD, ECE1, ECE2, ECEL1, ECH1, ECHDC1, ECHDC2, ECHDC3, ECHS1, ECI1, ECI2, ECM1, ECPAS, ECSIT, ECT2, EDA, EDA2R, EDARADD, EDC3,
EDC4, EDDM13, EDEM1, EDEM2, EDEM3, EDF1, EDIL3, EDN1, EDNRA, EDNRB, EDRF1, EEA1, EED, EEF1A1, EEF1AKMT2, EEF1AKMT3, EEF1AKMT4, EEF1AKMT4-ECE2, EEF1B2, EEF1D, EEF1E1, EEF1E1-BLOC1S5, EEF1G, EEF2, EEF2K
